SCC9
Homo sapiens, Harmonizome dataset CCLE Cell Line Gene CNV Profiles

disease: squamous cell carcinoma (Cell Line Ontology, CLO_0008969)

Set type: cell line
Association: gene-cell line associations by copy number variation of gene across cell lines
Measurement: copy number variation by microarray

High copy number (569):
RUSC2, SIT1, OR13J1, CCIN, CCL27, LINC00347, LINC00381, HINT2, RECK, DNAI1, CLTA, SIGMAR1, GBA2, KLF12, SPAAR, DCTN3, MYCBP2, CCDC107, CIMIP2B, CNTFR, ATP8B5P, HRCT1, FAM219A, CCL19, ARHGEF39,
TMEM8B, RPP25L, PHF24, RMRP, SPATA31F2P, TLN1, MELK, SPAG8, RNF38, CNTFR-AS1, NUDT2, TBC1D4, MIR4667, KIF24, FAM221B, CA9, MYORG, NPR2, GALT, SPATA31G1, IL11RA, TESK1, ARID3C, ENHO, SPMIP6,
DNAJB5, SPATA31F1, CREB3, OR2S2, UNC13B, TPM2, CD72, GLIPR2, GNE, CTAGE11P, MSMP, CCL21, RGP1, TUBBP5, KTN1, KTN1-AS1, LINC00520, TBPL2, RPL13AP3, ATG14, FBXO34, CACNA1B, LMO7DN, PIGO, FANCG,
STOML2, ATOSB, VCP, MYCBP2-AS1, LMO7, UCHL3, ACOD1, FBXL3, BTF3P11, CLN5, KCTD12, COMMD6, CDH10, MRPS30, ANXA10, DDX60L, PALLD, CBR4, DDX60, FRMPD4, FGF10, HCN1, SLC10A1, SH3RF1, MIR4706,
LOC100506321, MIR5688, CCDC196, MIR4708, GARIN2, FUT8-AS1, FUT8, GPX2, CHURC1, RAB15, PLEKHG3, SPTB, PLEK2, EIF2S1, ATP6V1D, TMEM229B, TTC9, ADAM20, MED6, ADAM20P1, ADAM21, MAP3K9, SYNJ2BP, ADAM21P1, COX16,
SYNJ2BP-COX16, SLC8A3, SMOC1, CCDC177, SRSF5, LOC100289511, KCNH5, FNTB, MAX, CHURC1-FNTB, GPHN, KIAA0586, TIMM9, DACT1, TOMM20L, L3HYPDH, GPR135, JKAMP, PSMA3, ARID4A, PSMA3-AS1, ZBTB25, AKAP5, HSPA2, ZBTB1,
TEX21P, DAAM1, MTHFD1, PPP1R36, RDH11, VTI1B, RDH12, WDR89, DHRS7, PCNX4, PPM1A, RHOJ, GPHB5, ARL15, SGPP1, NAA30, CCDC198, SYNE2, ZFYVE26, PIGH, ARG2, PALS1, AP5M1, PLEKHH1, ERH,
SLC39A9, DCAF5, GALNT16, ESR2, SUSD6, LOC145474, SNORD56B, PCNX1, SERTAD4BP, SIX1, SIX6, C14orf39, TRMT5, SIX4, MNAT1, CDC50B, CCDC175, ACTR10, PPP2R5E, DACH1, SLC38A6, ACTN1, EXOC5, HIF1A-AS2, SNAPC1,
EXD2, PLEKHD1, ZFP36L1, TMEM260, OTX2, OTX2-AS1, SIPA1L1, PELI2, SYT16, RTN1, HIF1A, CADM2, ARMH4, RAD51B, SLC35F4, PRKCH, LINC03033, MZT1, BORA, DIS3, RGS6, PIBF1, LRRC37A3, HMGB2, HAND2,
HAND2-AS1, SAP30, SCRG1, CPSF4L, MTNAP1, CDC42EP4, GALNT7, KLF5, SSTR2, VCF1, COG1, MAP2K6, NEK1, LOC100506122, SOX9, MIR4524A, MIR4524B, ABCA6, APOH, MGC16275, RPL38, FAM20A, PRKAR1A, MIR635, SLC16A6,
WIPI1, ARSG, LOC100507351, LOC440461, NPTX1, HSP90AA6P, SNHG20, SCARNA16, PLEKHM1P1, MIR4316, MGAT5B, ABCA10, BAIAP2, LIMD2, STRADA, LOC729683, UBALD2, MIR634, LOC400620, PRR29, ICAM2, ABCA9, ERN1, ABCA8, MIR4730,
ENDOV, FLJ45079, GH2, TCAM1P, GH1, CSH2, CD79B, CSH1, TACO1, PSMD12, SPHK1, QRICH2, TTYH2, DNAI2, GPRC5C, KIF19, BTBD17, GPR142, LINC00511, CD300C, CD300E, HID1, OTOP2, OTOP3, FDXR,
CDR2L, ATP5PD, MRPL58, TRIM47, MRPL38, TRIM65, WBP2, UNC13D, ZACN, EXOC7, AXIN2, AMZ2, CHMP6, BAIAP2-DT, CD300A, SRSF2, MIR636, METTL23, CD300LB, KCTD2, FBF1, HELZ, ABCA5, MIR657, MIR1250,
MIR338, MIR3065, CA4, WDR45B, GNA13, AMZ2P1, FTSJ3, PSMC5, DDX42, SMARCD2, CCDC47, RNF157-AS1, PRPSAP1, SCN4A, LOC100294362, RNF213, CSHL1, AANAT, MAP3K3, SGSH, SLC26A11, JPT1, USH1G, KPNA2, NT5C,
ARMC7, ZNF750, FOXJ1, SLC16A5, KCNJ2, KCNJ2-AS1, NAT9, SLC38A12, GRIN2C, LINC00674, NARF, CYBC1, RNF157, CADM2-AS2, CD300LD, CD300LD-AS1, LINC00673, FN3K, SOCS3, CACNG5, ACE, CYB561, KCNH6, GALR2, FN3KRP,
JMJD6, CDK3, ARHGAP27P1, RAB40B, MILR1, MIR5047, MIR3064, POLG2, MFSD11, SCARNA20, ST6GALNAC1, LINC00469, SNORD1A, SNORD1B, ST6GALNAC2, SUMO2, SNORA50C, SNORD104, NUP85, FOXK2, RGS9, DDX5, UBE2O, SLC39A11, PRCD,
CYGB, SNHG16, SNORD1C, SEC14L1, RFNG, FADS6, RHBDF2, KCNJ16, RAB37, NHERF1, MIR3615, CD300LF, PECAM1, TBCD, ENGASE, CANT1, LGALS3BP, MIR4737, RNFT1, TBC1D3P1-DHX40P1, WFDC21P, LOC653653, HEXD, UTS2R, SNORA38B,
NOL11, MXRA7, DCAF7, TEN1, TEN1-CDK3, ACOX1, CHCT1, TBX2, SDK2, MYADML2, ASPSCR1, STRA13, NOTUM, MIF4GD, MRPS7, GGA3, LOC100287042, SRP68, PYCR1, SIRT7, MAFG-AS1, MAFG, MIR4738, UNK, H3-3B,
PCYT2, NPB, TMC6, BIRC5, TMC8, TMEM235, IL40, TK1, AFMID, SYNGR2, CEP95, TNRC6C, EVPL, LRRC45, DCXR, RAC3, P4HB, ALYREF, ARHGDIA, VGLL3, FASN, GPS1, DUS1L, C17orf58, BPTF,
CEP131, NDUFAF8, TEPSIN, PPP1R27, MCRIP1, GCGR, TEX19, CD7, SECTM1, C1QTNF1, C1QTNF1-AS1, PGS1, CACNG4, LINC02875, HEATR6, NACA2, PPM1D, GAA, EIF4A3, GALK1, MIR4739, PRKCA, ANAPC11, SMURF2, CARD14,
TEX2, TBC1D3P2, TMEM105, LINC00482, TBX4, MIR3186, SLC25A10, MRPL12, SLC25A19, SLC38A10, MARCHF10, CEP295NL, TIMP2, DNAH17, CACNG1, INTS2, TANC2, SAP30BP, ERLN, ITGB4, OGFOD3, APPBP2, RPS6KB1, MIR3678, ANKRD30BP2,
USP32, ENPP7, MIR4740, ARL16, HGS, PITPNC1, TSPAN10, OXLD1, PDE6G, CCDC137, SMIM5, RECQL5, USP36, MED13, METRNL, GALNTL6, BRIP1, TMEM94, TSEN54, CASKIN2, GRB2, CBX2, CBX8, ACTG1, EFCAB3,
QTGAL, MRC2, TLK2, CBX4, MYO15B, NPLOC4, CEP112, CYTH1, FSCN2, FAAP100, LLGL2, METTL2A, CCDC40, CCDC57, BCAS3, SEPTIN9, CSNK1D, SLC16A3, TBC1D16

Low copy number (295):
CEP20, ZNF480, MIR2909, AATF, ZNF484, SMAD3, LINC03103, FBXL17, DHRS11, MRM1, ZNHIT3, PIGW, GGNBP2, CNTN4-AS2, TRNT1, YWHAQ, CFHR4, DCLK1, CCL4, CCL3, AP2B1, CCL18, CCL15, TAF15, RASL10B,
PGBDF, MMP28, GAS2L2, CCL23, CCL16, CCL5, HEATR9, LYZL6, CRBN, CCL15-CCL14, CCL14, RDM1, LINC00937, IL5RA, TMEM108, TBC1D3H, ADK, KIF21A, GALC, ADORA2A-AS1, RIMS1, NBPF14, TIMM23, AMIGO2, PCED1B-AS1,
PCED1B, MIR4698, TBC1D3C, CAPN13, CCL4L1, CCL4L2, RPAP3, KCNH3, MCRS1, FAM186B, TUBA1C, RHEBL1, TUBA1A, PRPH, SPATS2, LOC100335030, DNAJC22, C1QL4, TROAP, TENM3, NPFF, PRR13, AMHR2, TARBP2, MAP3K12,
SP7, SLC61A1, CSAD, ITGB7, ZNF740, RARG, IGFBP6, CSRNP2, PCBP2, TMPRSS12, RND1, PRKAG1, KMT2D, CACNB3, DDX23, DDN, WNT10B, MIR4701, ADCY6, CCNT1, SPMIP11, SNORA2B, ENDOU, SMARCD1, ASIC1,
AQP2, LOC283332, AQP6, AQP5, RACGAP1, GPD1, BCDIN3D-AS1, BCDIN3D, FMNL3, PRPF40B, TAMALIN, ACVR1B, ATG101, LMBR1L, DHH, TUBA1B, KRT3, KRT6B, KRT1, KRT6A, KRT2, KRT6C, KRT5, KRT76, KRT74,
KRT73, KRT72, TMBIM6, LIMA1, MIR1293, CERS5, COX14, ESPL1, AAAS, PFDN5, MYG1, SP1, SYT1, LETMD1, HIGD1C, TMT1A, LINC00592, KRT7, KRT81, FAM186A, FKBP11, WNT1, ARF3, KANSL2, SNORA2A,
MIR1291, SNORA2C, LALBA, OR8S1, ANP32D, LYLDT1, KRT18, FIGNL2, ANKRD33, NR4A1, KRT71, KRT78, KRT79, KRT77, NCKAP5L, KRT82, KRT80, CCL3L1, CCL3L3, H1-7, ZNF641, SLC38A2, PPIAL4E, SOAT2, SLC4A8,
DAZAP2, BIN2, POU6F1, SLC11A2, TFCP2, LINC02874, LOC283335, DRC2, SLC48A1, FAIM2, MYO19, ASB8, PFKM, CCDC184, OR10AD1, SENP1, TMEM106C, COL2A1, KRT4, KRT86, CELA1, SCN8A, SMAGP, HDAC7, RAPGEF3,
ACVRL1, SLC38A4, GALNT6, UGGT2, LARP4, EIF4B, ATF1, DIP2B, LINC00938, GPC5, KRT8, VDR, TWF1, TAS2R43, KRT84, KRT83, SLC38A1, CHL1, YAF2, PUS7L, IRAK4, ZCRB1, SCAF11, CNTN6, PLEKHG1,
ZDHHC11, NBPF15, DBX2, GXYLT1, LRRK2, ABCD2, ALG10B, ARID2, IGDCC3, REDIC1, SNAPC5, SNORD18C, RPL4, SNORD16, SNORD18B, SNORD18A, PARP16, SCARNA14, TIPIN, IGDCC4, RACGAP1P1, LCTL, RAB11A, TNS2, MIR4511,
DENND4A, PPHLN1, CILP, CLPX, DPP8, PLEKHA8P1, DIS3L, SRGAP2B, MIR4311, NR3C2, SMAD6, PRICKLE1, SLC24A1, COLEC12, PDCD7, UPK3BL1, POLR2J2, PRH1-PRR4, WNK1, INTS14, UBAP1L, KBTBD13, SPG21, ANKDD1A, RASL12,
SLC51B, ACACA, CNTN1, WASHC2C, AGAP4, ZWILCH, PPIB, MAP2K1, SNX22, MEGF11, NELL2, HACD3, KRT75, SPDYE2B, SPDYE2, MTFMT, PIF1, PLEKHO2, KRT85, ADAMTS20
